Organism: Homo sapiens
Source: ChEA3 tissue library, urinary
Content: genes co-expressed with the factor in samples of this tissue

Co-expressed genes (300):
MMP3, DIO3, IGFBP6, LY6G6F, HGF, PF4V1, OR5BR1P, USP9YP28, LRRC38, RP11-864G5.1, DAMA-236L13.19, GP9, CTB-164L20.1, KRT36, KRT19P3, BRD9P1, RLBP1, DSG4, TCHH, MT4, ZSCAN5B, PTX3, GCK, KRT33B, CTD-2014N11.2,
IFNA5, PPBP, LY6G6C, RP11-588F10.1, RP1-69E11.3, KRTAP4-7, NEU2, HSD11B1, KRT31, RP11-167P22.5, TCHHL1, SFR1P2, KRTAP3-3, KRT39, RP11-680H20.1, FGF4, KRT71, KRTAP9-4, VSIG8, SP6, KRTAP9-2, KRTAP9-8, RAB33A, RPL19P13, RP11-184B22.2,
CCDC71L, KRTAP9-9, TRPA1, KRT82, KRTAP4-6, CEMIP, FGF7, NPM1P13, RBM22P12, NOTUM, PF4, RP11-288G3.3, RP11-56O18.1, PTP4A1P3, KRTAP1-5, CST1, GPX5, RCN3, COL6A3, RP4-781L3.1, ABC9-43961700F1.1, KNOP1P5, PAPPA, KRTAP1-3, MRPL42P2,
KRTAP3-2, CXCL8, KRTAP4-12, RND3, CST2, FBLN2, H1-9P, PSORS1C2, CYGB, KRTAP9-7, BMP4, RP4-560B9.4, KRTAP9-3, PRR9, OR10Q1, SURF4, NPY4R, PAMR1, AC104698.2, VN1R65P, KRTAP3-1, IL20, LRRC15, KRTAP2-4, RP11-190A12.7,
AC009518.2, FGF20, GPRC5D, KRT18P13, TCEAL4P1, AVEN, DAZ2, PTGER2, DLX3, RP11-151H2.1, RP11-113D6.9, TNFRSF4, HAS2, MASP1, HPDL, APCDD1, MPG, RAB32, WNT2, KRTAP2-1, SGCG, RRM2P2, KRTAP4-2, IFNA13, MMP2,
AXIN2, RP11-244N20.7, TENT5A, LOX, P4HA3, TRH, CTHRC1, CHIC2, LOXL3, LPAR1, TWIST1, PLPP7, ADAMTS2, CD1D, SERPINE2, IQCF5, THBS2, AL591704.7, RPL12P45, RARS1P1, TCERG1L, SUMO2P18, CXCL1, NETO1, RP11-172C16.5,
GJA8, CKAP2P1, AP000593.6, TWIST2, RP1-49C23.1, NPY4R2, FAM114A1, DAZ1, CHRM2, PDLIM4, PLIN3, DUSP14, KRT23, SPMIP10, COL5A2, MYDGF, AC009477.7, BAMBI, LAMA2, OR56A7P, PCDHB7, CST5, RP11-331F4.1, AC026954.6, LY6G6D,
TNFRSF11B, GPR37, PTPRN, SAPCD2P3, KRTAP4-4, KRT86, GAL, TIMP1, WNT16, RP1-169K13.3, YIF1A, KRTAP2-2, DAZ4, KRT35, CCDC85B, PRR16, RP11-281P11.1, CARD16, KRT18P53, ATP6V0CP3, AMBN, EMILIN2, EMP1, EXT1, TBXT,
GGTLC4P, RP4-620E11.5, KRT34, CLMP, CIMIP1, AC037482.2, EPO, CCDC68, RP11-313H3.1, PYCARD, RAMP1, RP11-476B13.2, TUBB6, IFNWP5, TMED2, GATA1, RP11-28O3.1, TPM2, CAVIN3, CLTB, RP11-536C10.9, COL6A2, CD63, RPSAP52, YIPF5,
PFN1P12, RHAG, DNAJC1, GHRH, KRT32, LMNA, KDELR2, ASCL3, CHRNA6, COL3A1, ZP1, ATP8B4, DKK1, RHCE, KLK6, KRTAP4-3, GLIPR2, KRTAP4-9, GJA1, LXN, KCNF1, COPZ2, PENK, TREX2, SLC38A5,
KRTAP1-1, NGF, AP2M1, LMAN2, CRLF1, PHETA2, KCNG2, ANXA5, KRT27, CCNG2P1, COL6A1, ZNF668, PTGIS, TWF2, NBL1, EMP3, TMEM200A, KRT33A, KEAP1, TNFRSF10D, FHL3, PACSIN3, FJX1, PDPN, C5orf46,
NID2, RP1-313L4.4, PANX1, SEC13, COMP, CENPVL3, CREB3L1, PRPH2, SLC1A5, RXFP4, PID1, PFN1, RPSAP42, FRMD6, RPL23AP33, HAND2, ADM, MYEOV, RP11-861L17.2, TM9SF1, DSE, CDC34, SAR1A, RP5-1099C19.2, IFI27L2

Transcription factor: PRRX2 (paired related homeobox 2)
